PREX1
Homo sapiens, miEAA, NPInter mature

microRNAs (18):
- hsa-miR-1-3p
- hsa-miR-106a-3p
- hsa-miR-106b-3p
- hsa-miR-1252-5p
- hsa-miR-17-3p
- hsa-miR-193b-3p
- hsa-miR-206
- hsa-miR-20a-3p
- hsa-miR-20b-3p
- hsa-miR-490-3p
- hsa-miR-519d-3p
- hsa-miR-526b-3p
- hsa-miR-548t-5p
- hsa-miR-613
- hsa-miR-619-3p
- hsa-miR-765
- hsa-miR-766-3p
- hsa-miR-93-3p
